# DEHYDROEVODIAMINE

Organism: Homo sapiens
Source: Probes & Drugs

Targets (7):
- ADRA1A (adrenoceptor alpha 1A): biochemical pActivity 5.62
- ADRA1B (adrenoceptor alpha 1B): biochemical pActivity 5.62
- ADRA1D (adrenoceptor alpha 1D): biochemical pActivity 5.62
- CYP1A1 (cytochrome P450 family 1 subfamily A member 1): biochemical pActivity 4.74
- CYP1A2 (cytochrome P450 family 1 subfamily A member 2): biochemical pActivity 5.25
- CYP1B1 (cytochrome P450 family 1 subfamily B member 1): biochemical pActivity 6.48
- HTR1A (5-hydroxytryptamine receptor 1A): biochemical pActivity 4.44
